Disease: Kaposi's sarcoma
Species: Caenorhabditis elegans
Database: Alliance of Genome Resources disease annotations
Description: A connective tissue cancer that derives from lymphatic endothelium, and derives from spindle cells, results in formation of vascular channels that fill with blood cells, has material basis in Human herpesvirus 8 (Rhadinovirus humangamma8).
Identifier: DOID:8632
Synonyms: Kaposi sarcoma; Kaposis sarcoma; multiple idiopathic pigmented hemangiosarcoma
Parent terms: is a sarcoma; is a connective tissue cancer; is a Herpesviridae Infections; is a Vascular Tissue Neoplasms
Evidence codes: IEA electronic annotation

Associated genes (4):
- egl-15 (Myoblast growth factor receptor egl-15;receptor protein-tyrosine kinase): marker via orthology, IEA based on FGFR2 (Hsa)
- let-756 (Protein let-756): implicated via orthology, IEA based on FGF2 (Hsa)
- nurf-1 (Bromo domain-containing protein;Bromodomain-containing protein;DDT domain-containing protein;Nucleosome-remodeling factor subunit NURF301;Nucleosome-remodeling factor subunit NURF301-like): implicated via orthology, IEA based on BPTF (Hsa)
- rac-2 (Ras-related protein rac-2): implicated via orthology, IEA based on RAC1 (Hsa)
